Organism: Homo sapiens
Source: Enrichr library BioPlex 2017
Set type: proteins that physically interact with the named protein or belong to its complex
Resource: http://bioplex.hms.harvard.edu/

Genes (10):
FZD10, GPR137B, DPEP1, MAS1, HTR2C, FCGRT, ARPC1A, PNKD, SNRNP27, BMP1

Set: NCAPD2
